HPO Gene-Disease Associations
Organism: Homo sapiens
Source: Harmonizome
Phenotype-causing gene mutations of human phenotypes from disease knowledgebases

## shield chest
A broad chest. (Human Phenotype Ontology, HP_0000914)
Genes: DYM, FUCA1, CILK1, PTPN11, TRAPPC2

## angioedema
condition similar to urticarai but with swelling occuring in a lower layer of the dermis as well as in the subcutis (Experimental Factor Ontology, EFO_0005532)
Genes: F12, SPINK5

## radioulnar dislocation
Genes: CANT1

## wide pubic symphysis
Abnormally increased width of the pubic symphysis is the midline cartilaginous joint uniting the superior rami of the left and right pubic bones. (Human Phenotype Ontology, HP_0003183)
Genes: DYM, FRAS1, FREM2, GRIP1, RUNX2

## prominent digit pad
A soft tissue prominence of the ventral aspects of the fingertips or toe tips. (Human Phenotype Ontology, HP_0011298)
Genes: CREBBP, EZH2, KANSL1, KDM6A, KMT2D, MED12

## broad first metatarsal
Increased side-to-side width of the first metatarsal bone. (Human Phenotype Ontology, HP_0010068)
Genes: ABCC9, CANT1

## corneal scarring
Genes: COL7A1, DST, GJB2, NTRK1, TGFBI, UROS

## spatulate thumbs
Spoon-shaped, broad thumbs. (Human Phenotype Ontology, HP_0001222)
Genes: B3GAT3, FLNB

## lobar holoprosencephaly
A type of holoprosencephaly in which most of the right and left cerebral hemispheres and lateral ventricles are separated but the most rostral aspect of the telencephalon, the frontal lobes, are fused, especially ventrally. (Human Phenotype Ontology, HP_0006870)
Genes: FGFR1

## perioral eczema
A type of eczema that occurs in the lips and perioral area. (Human Phenotype Ontology, HP_0011127)
Genes: NCF4

## penoscrotal hypospadias
A severe form of hypospadias in which the urethral opening is located at the junction of the penis and scrotum. (Human Phenotype Ontology, HP_0000808)
Genes: MAMLD1

## plantar pits
The presence of multiple pits (small, pinpoint-large indentations on the surface of the skin) located on the skin of sole of foot. (Human Phenotype Ontology, HP_0010612)
Genes: ATP2A2, PTCH1, PTCH2, SUFU

## hypocalcemic tetany
Hyperexcitability of the neuromuscular system related to abnormally low level of calcium in the blood, resulting in carpopedal or generalized spasms. (Human Phenotype Ontology, HP_0003472)
Genes: GNAS

## occipital meningocele
Genes: INPP5E, WNT7A

## elevated urine pyrophosphate
An abnormally increased diphosphate(4-) concentration in the urine. Diphosphate(4-), as ester with two phosphate groups, is also known as pyrophosphate. (Human Phenotype Ontology, HP_0003491)
Genes: ALPL

## medial rotation of the medial malleolus
Genes: FBN1

## hypothalamic hamartoma
The presence of a hamartoma of the hypothalamus. (Human Phenotype Ontology, HP_0002444)
Genes: GLI3, OFD1, SOX2

## severe periodontitis
A severe form of periodontitis. (Human Phenotype Ontology, HP_0000166)
Genes: CTSC

## carpal osteolysis
Osteolysis affecting carpal bones. (Human Phenotype Ontology, HP_0001495)
Genes: MAFB, MMP2

## descending aortic aneurysm
A bulging, weakened area in the wall of the descending thoracic aorta. (Human Phenotype Ontology, HP_0004954)
Genes: TGFBR1, TGFBR2

## slowed horizontal saccades
An abnormally slow velocity of horizontal saccadic eye movements. (Human Phenotype Ontology, HP_0007885)
Genes: GBA1

## enlargement of the costochondral junction
Abnormally increased size of the costochondral junctions, which are located between the distal part of the ribs and the costal cartilages, which are bars of hyaline cartilage that connect the ribs to the sternum. (Human Phenotype Ontology, HP_0000920)
Genes: CYP27B1, CYP2R1, DYM, NOG, SBDS, SLC34A3

## macular hyperpigmentation
Increased amount of pigmentation in the macula lutea. (Human Phenotype Ontology, HP_0011509)
Genes: PAX2

## angina pectoris
Paroxysmal chest pain that occurs with exertion or stress and is related to myocardial ischemia. (Human Phenotype Ontology, HP_0001681)
Genes: ABCC6, APOE, CYP27A1, GLA, LIPC, LMNA

## limited pronation/supination of forearm
A limitation of the ability to place the forearm in a position such that the palm faces anteriorly (supination) and to place the forearm in a position such that the palm faces posteriorly (pronation). (Human Phenotype Ontology, HP_0006394)
Genes: HOXA11, IFITM5

## intramuscular hematoma
Blood clot formed within muscle tissue following leakage of blood into the tissue. (Human Phenotype Ontology, HP_0012233)
Genes: F10, F7

## erythrocyte macrocytosis
Larger than normal size of erythrocytes. (Human Phenotype Ontology, HP_0005518)
Genes: CBLIF, MMADHC, RPL11, RPL5, RPS24, RPS7

## flexion contracture of thumb
Chronic loss of joint motion in the thumb due to structural changes in non-bony tissue. The term camptodactyly is used if the distal and/or proximal interphalangeal joints are affected. (Human Phenotype Ontology, HP_0009600)
Genes: BMP4, ECE1, L1CAM

## prolonged miniature endplate currents
An abnormal prolongation of the miniature endplate potentials, i.e. the postsynaptic response to transmitter released from an individual vesicle at the neuromuscular junction. (Human Phenotype Ontology, HP_0003436)
Genes: CHRNA1, CHRNB1, CHRND, CHRNE, COLQ

## spastic dysarthria
A type of dysarthria related to bilateral damage of the upper motor neuron tracts of the pyramidal and extra- pyramidal tracts. Speech of affected individuals is slow, effortful, and has a harsh vocal quality. (Human Phenotype Ontology, HP_0002464)
Genes: ALS2

